Mental retardation X-linked short stature obesity
Homo sapiens, Enrichr library Rare Diseases AutoRIF Gene Lists

Set type: genes associated with a disease
Resource: https://amp.pharm.mssm.edu/geneshot/

Genes (15):
CUL4B, FMR1, HDAC8, SLC16A2, ATR, PCDH11X, ZFPM2, PTH, PCDH19, ATRX, ACTG1, PCDH11Y, GNAS, ACTB, PHF6
